Organism: Xenopus laevis
Source: Alliance of Genome Resources disease annotations
Evidence codes: IEA electronic annotation

Associated genes (4):
- mmp9.2.S (matrix metallopeptidase 9 gene 2 S homeolog): marker via orthology, IEA based on MMP9 (Hsa)
- mmp2.S (matrix metallopeptidase 2 S homeolog): marker via orthology, IEA based on MMP2 (Hsa)
- mmp9.2.L (matrix metallopeptidase 9 gene 2 L homeolog): marker via orthology, IEA based on MMP9 (Hsa)
- mmp9.S (matrix metallopeptidase 9 gene 1 S homeolog): marker via orthology, IEA based on MMP9 (Hsa)

Further genes annotated to more specific terms (2):
pstpip1.L pstpip1.S

Disease: pyoderma gangrenosum
An idiopathic, rapidly evolving, and severely debilitating disease occurring most commonly in association with chronic ulcerative colitis. It is characterized by the presence of boggy, purplish ulcers with undermined borders, appearing mostly on the legs. The majority of cases are in people between 40 and 60 years old. Its etiology is unknown.
Identifier: DOID:8553
Parent terms: is a pyoderma; is a chronic ulcer of skin; is a vascular skin disease
Child terms with annotated genes: PAPA syndrome (2)
